Organism: Homo sapiens
Source: Probes & Drugs

Targets (12):
- DYRK4 (dual specificity tyrosine phosphorylation regulated kinase 4): cellular pActivity 5.2
- CDK2 (cyclin dependent kinase 2): cellular pActivity 5.35
- DYRK2 (dual specificity tyrosine phosphorylation regulated kinase 2): cellular pActivity 6.12
- DYRK3 (dual specificity tyrosine phosphorylation regulated kinase 3): cellular pActivity 5.91
- CLK2 (CDC like kinase 2): cellular pActivity 5.46
- CDK5R1 (cyclin dependent kinase 5 regulatory subunit 1): cellular pActivity 5.98
- IGF1R (insulin like growth factor 1 receptor): biochemical pActivity 6.11
- DYRK1B (dual specificity tyrosine phosphorylation regulated kinase 1B): inhibitor; biochemical pActivity 7.77; cellular pActivity 7.56
- CDK5 (cyclin dependent kinase 5): cellular pActivity 5.98
- DYRK1A (dual specificity tyrosine phosphorylation regulated kinase 1A): biochemical pActivity 7.77; cellular pActivity 6.76
- CLK4 (CDC like kinase 4): cellular pActivity 6.39
- CLK1 (CDC like kinase 1): biochemical pActivity 8.13; cellular pActivity 6.5

Compound: AZ191
